# ribosomal subunit export from nucleus (GO:0000054)

Organism: Danio rerio
Source: FishEnrichr library GO Biological Process 2018
Set type: genes annotated to a Gene Ontology biological process

Genes (15):
abce1 bccip eif6 ltv1 nmd3 npm1a npm1b nup88 pa2g4a pa2g4b ran rrs1 xpo1a xpo1b znf593
